Organism: Homo sapiens
Source: DisGeNET, all sources
Class: Disease or Syndrome

Score 0.3 or more (19):
- HRAS (HRas proto-oncogene, GTPase)
- PPP1CB (protein phosphatase 1 catalytic subunit beta)
- SHOC2 (SHOC2 leucine rich repeat scaffold protein)
- BRAF (B-Raf proto-oncogene, serine/threonine kinase)
- KRAS (KRas proto-oncogene, GTPase)
- NRAS (NRAS proto-oncogene, GTPase)
- MAP2K1 (mitogen-activated protein kinase kinase 1)
- MAP2K2 (mitogen-activated protein kinase kinase 2)
- PTPN11 (protein tyrosine phosphatase non-receptor type 11)
- RAF1 (Raf-1 proto-oncogene, serine/threonine kinase)
- RASA1 (RAS p21 protein activator 1)
- RASA2 (RAS p21 protein activator 2)
- RIT1 (Ras like without CAAX 1)
- RRAS (RAS related)
- SOS1 (SOS Ras/Rac guanine nucleotide exchange factor 1)
- SOS2 (SOS Ras/Rho guanine nucleotide exchange factor 2)
- LZTR1 (leucine zipper like post translational regulator 1)
- MRAS (muscle RAS oncogene homolog)
- A2ML1 (alpha-2-macroglobulin like 1)

Disease: Noonan syndrome-like disorder with loose anagen hair
UMLS: C1843181
